# mir-302

Organism: Homo sapiens
Source: miEAA, miRBase Family precursor

microRNAs (5):
hsa-mir-302f, hsa-mir-302c, hsa-mir-302d, hsa-mir-302a, hsa-mir-302b
